Organism: Mus musculus
Source: miEAA, GO Annotations indirect mature

microRNAs (5):
mmu-miR-484, mmu-miR-24-3p, mmu-miR-3087-3p, mmu-miR-3470b, mmu-miR-5123

microRNA set: translation at postsynapse (GO:0140242)
